Organism: Homo sapiens
Source: Alliance of Genome Resources disease annotations
Evidence codes: IAGP association of genotype and phenotype

Associated genes (1):
- PTF1A (pancreas associated transcription factor 1a): implicated, IAGP

Disease: pancreatic agenesis 2
A pancreatic agenesis that has material basis in homozygous or compound heterozygous mutation in a distal enhancer of the PTF1A gene on chromosome 10p12.
Identifier: DOID:0060988
Synonyms: PAGEN2; PANCREATIC HYPOPLASIA, CONGENITAL 2
Parent terms: is a autosomal recessive disease; is a pancreatic agenesis
